# channel activity

Organism: Homo sapiens
Source: miEAA, miRPathDB GO Molecular function mature

microRNAs (5):
- hsa-miR-3201
- hsa-miR-451a
- hsa-miR-4710
- hsa-miR-574-5p
- hsa-miR-6867-5p
